# regulation of protein complex assembly

Organism: Mus musculus
Source: miEAA, miRPathDB GO Biological process mature

microRNAs (3):
mmu-miR-568, mmu-miR-142a-5p, mmu-miR-1948-3p
